Set: Renal tubular dysgenesis of genetic origin ORPHA:97369
Species: Homo sapiens
Database: Enrichr library Orphanet Augmented 2021
Set type: genes associated with a disease
Resource: http://www.orphadata.org/

Genes (104):
A2M ABCA8 ACE ACOX2 ACSM5 ACVRL1 ADGRF5 ADGRL4 ADH1A ADH1B ADH1C AGT AGTR1 ALDOB AOX1 AQP1 BGN BHMT2 C1QTNF1 C1QTNF5 C1R C1S C6 C7 CCL14
CCN4 CDH5 CFB CFI CHRD CLEC14A COL14A1 COL1A2 COL3A1 COL6A1 COX7A1 CRYAB CXCL12 DCN DEPP1 DPT ENPEP EPAS1 F10 FCN3 FIBIN FMOD FZD4 GIPC2 GPD1
GPX3 HABP2 HMGCS2 HSPB6 HSPB7 IGF2 IGFBP4 IGFBP5 ISLR KCNJ8 LAMB2 LMOD1 LUM MAOA MAOB MASP1 MFAP4 MRGPRF MT1M MTARC2 MXRA5 OLFML3 PDGFRA PKDCC PLA2G2A
PLPP3 PLSCR4 PODN POSTN PPP1R3C PTH1R RAMP2 RARRES2 RASL12 RBP4 REN RGN RNF128 ROBO4 SEC16B SELENOP SERPINA3 SERPINA5 SLC28A1 SLC2A10 SOD3 TBX2 TBX3 TCIM TIMP3
TM6SF2 TMEM37 TNS2 VWA1
